microRNA set: K63-linked polyubiquitin modification-dependent protein binding (GO:0070530)
Species: Mus musculus
Database: miEAA, GO Annotations indirect mature

microRNAs (78):
- mmu-miR-20a-5p
- mmu-miR-23a-3p
- mmu-miR-466n-3p
- mmu-miR-1896
- mmu-miR-1192
- mmu-miR-466f-3p
- mmu-miR-5114
- mmu-miR-669f-3p
- mmu-miR-467g
- mmu-let-7b-5p
- mmu-miR-181a-5p
- mmu-miR-298-5p
- mmu-miR-1843a-5p
- mmu-miR-155-5p
- mmu-miR-3068-5p
- mmu-miR-495-3p
- mmu-miR-15b-5p
- mmu-miR-93-5p
- mmu-miR-195a-5p
- mmu-miR-17-5p
- mmu-miR-467f
- mmu-miR-1199-5p
- mmu-miR-3470b
- mmu-miR-324-3p
- mmu-miR-337-3p
- mmu-miR-497a-5p
- mmu-miR-16-5p
- mmu-miR-106a-5p
- mmu-miR-129-1-3p
- mmu-miR-3074-2-3p
- mmu-miR-5119
- mmu-miR-709
- mmu-miR-363-5p
- mmu-miR-1264-3p
- mmu-miR-34b-5p
- mmu-miR-5135
- mmu-miR-125b-1-3p
- mmu-miR-493-3p
- mmu-miR-15a-5p
- mmu-miR-24-3p
- mmu-miR-466e-3p
- mmu-miR-693-3p
- mmu-miR-758-3p
- mmu-miR-3087-3p
- mmu-miR-3473c
- mmu-miR-26a-5p
- mmu-miR-5125
- mmu-miR-29b-3p
- mmu-miR-129-2-3p
- mmu-miR-149-5p
- mmu-miR-1195
- mmu-miR-425-5p
- mmu-miR-694
- mmu-miR-3085-3p
- mmu-miR-223-3p
- mmu-miR-322-5p
- mmu-miR-5133
- mmu-miR-3110-5p
- mmu-miR-3071-5p
- mmu-miR-3106-5p
- mmu-miR-136-5p
- mmu-miR-546
- mmu-miR-3077-3p
- mmu-miR-3475-3p
- mmu-miR-9-5p
- mmu-miR-3089-5p
- mmu-miR-503-5p
- mmu-miR-301b-3p
- mmu-miR-1907
- mmu-miR-297b-3p
- mmu-miR-717
- mmu-miR-669m-3p
- mmu-miR-129-5p
- mmu-miR-466d-3p
- mmu-miR-3064-5p
- mmu-miR-362-5p
- mmu-miR-873a-5p
- mmu-miR-466a-3p
